NA, Placentas
Mus musculus, singleCellBase

Subtypes: Fetal mesenchyme group 1; Fetal mesenchyme group 2
Papers: Single nuclei RNA-seq of Mouse placental labyrinth development
Tissue: Placentas

Markers, PMID 33141023 (3):
Acta2 Pdgfrb Wnt5b

Markers, PMID 33141023 (3):
Gata4 Pdpn Kit
